Factor: PAXIP1 (PAX interacting protein 1)
Species: Homo sapiens
Database: ChIP-Atlas target genes
Method: ChIP-seq peaks within 1 kb of the transcription start site, averaged over public experiments; at most 1,000 genes are listed

Genes ranked by mean peak score (1000):
NPAS4 ABCC6 AGMAT CFB NRL DCAF11 SLC45A4 HNF1A FGFR4 F2 SPATA2 NGEF SEPTIN9 C4BPB AGT XKR7 IQSEC3 CX3CL1 CA5A CLIC1 ATP7B ALG11 PCGF5 LCAT AHCY
TCIRG1 ARG1 AJUBA ASGR2 HNMT SERPINA10 PUS10 PEX13 TJAP1 HAAO WNK4 NR0B2 PLEKHG6 ZNF444 NEURL2 CTSA RCL1 RAB37 IL1RN RBMS1 APOM MYADM ETV4 ANKS4B NRSN2
APOA1 FUT5 PRM1 NEK2 RSPH14 TATDN3 NSL1 FYB2 MTRNR2L8 LCK F7 C8A AHSG BDH1 QPRT ST6GALNAC6 PLXNB1 TFR2 APOA2 TRIM74 MMP15 HPN VIL1 HPR LEAP2
SMG5 MIA2 CBY3 PKP4 C3orf86P CCR6 CCL20 PLPPR1 ARSB C2 CBS STAT5B FGA MTRNR2L2 SHISA5 DAGLB STN1 DGKD SLC39A5 TMBIM1 CDKN2AIP ORM1 RHBDD1 IRS1 ADAP1
ZBTB38 VAMP5 HAL APOC3 APOL1 APOB UTP14C MYDGF SEC14L4 LIN54 FABP1 LOC110384692 C4B_2 C4B C4A CLDN14 MGST2 A1BG SULT1A4 SULT1A3 C3 RNF213 CYBA BHLHA15 SEMA4G
CLYBL GLTPD2 ISOC1 TTC31 SERPINA1 NFILZ HTR5A ORM2 IQGAP2 HOXA3 KRT8 ZNF219 NFKBIA PCYT2 G6PC1 SORT1 SRARP PCGF2 SELENOP DNMT3A GAS2 MOGAT3 ASGR1 TRIB1 IL7
COMT SLC22A9 AKAP1 LDLRAD4 PKLR ACOX2 GPT F11 HYAL2 TM4SF5 TMCO6 PRODH2 TANK VTN SARM1 CRK SMLR1 SULT2A1 RPP40 RRAS PACSIN3 CYP8B1 DSP PCK1 LMO7
UBA5 HSD17B11 GNAT2 AMPD2 HSD17B4 SERPINF2 BAIAP2 SDCBP2 NAT8 EEIG1 AMBP LARP1 HPCAL1 GSTO1 SERPINB1 PGPEP1 PVALEF LMTK1 KIFC3 SLC2A14 ZCCHC3 GAMT CES1 HP SH3D19
CDC14B NFE2L2 GNG4 NKD1 SARDH IRF2BPL RAB17 SP3 SPHK1 TMPRSS6 UGT2B10 RNASEH1 CCDC68 PYGL APOC2 FGL1 STAT3 FLOT1 SLC51B NQO2 FOXN2 APOH TRIM15 KRTAP2-3 PGC
MYH7 EPS8L2 DEAF1 SLC7A5 DENND2B ITIH3 SLCO2A1 RFESD POLR2H BLOC1S5 CPPED1 CREB3L3 SERPIND1 F12 RAP1GAP PLIN2 DLC1 CRLS1 NFAT5 GHRL PROZ AP1AR PCK2 PLOD2 GALK1
TRIM44 CPLX2 JAML CD99 TK1 C2CD2 AMACR NR1I3 NFATC2 SEMA4B PANK1 SPPL2A CSRNP1 UCKL1 EFNA1 DOK4 ABCC2 BATF2 PRR5 ENTPD8 MCRIP1 ERF SLC25A10 VASN MAP2K3
ARRB1 SHANK2 ABLIM1 SYN3 SMYD5 GGT1 RRP7A EXOC3L4 ZNF184 GSDMD RASSF10 TINAGL1 RFFL IRF9 IST1 F13B SLC26A1 GLRA1 IQCN CELSR3 RNF31 PSME2 IL32 NFE2 SLC5A9
GREB1 SERPINA7 RCAN1 EPHX2 DNAJC22 ZNF101 ITPK1 PROC PFKFB4 CCN2 SERPINA11 CSTF1 CACFD1 AURKA NUCKS1 PFKM PEX11G SH2B1 GRB7 NLRC4 GDI2 AOC3 TIMM13 MRPL38 IFNGR1
TUBG2 STAT1 ABI2 SLC19A2 DRG2 TCAF1 SCAF11 INHBE H4C3 GCKR GANAB ZC3H12D ZBTB4 POLR2A AIG1 SEC23A IL15RA PIM1 MST1 TMEM98 LRP10 AKR1C4 SLC27A5 KRTAP3-1 BAZ2A
MXRA7 C11orf91 DENND5B MBNL2 CCDC107 LFNG TPRN TTC39C MIXL1 KAZALD1 SLC22A10 CHST13 SERPINF1 CYB5A CRYGC LBX2 ATXN7 MAB21L4 CYP4F3 NCOA2 TF PTP4A1 TJP2 ASPA LYZ
ALDOA TMEM86B TRIM50 IDH1 GRAMD1A SH3PXD2A FBLN1 JAK3 CUEDC1 APOF PRKACA FUT6 DNAJA3 CYP3A43 NEU4 BCL2L2-PABPN1 BCL2L2 AGFG2 ACSL5 SLCO2B1 GLT8D1 EPO BHLHE40 DRC7 HSPE1-MOB4
HSPE1 HSPD1 COPS4 IGDCC3 IPO4 IGFALS VWA7 TBL1X NFATC3 MTF2 RIN1 MAMSTR RAB42 ANXA9 DCBLD1 WDFY1 CALD1 CMTM8 MRPL2 KLC4 GDF15 CYB5R3 ADGRG3 ZNF232 OBSL1
INHA KCNMB3 ANGPTL8 IGSF23 PGAP3 ERBB2 ANPEP SAA4 SLC19A3 L1CAM TUBGCP3 STEAP2 CIDEC YAP1 N4BP2L1 ERLN DONSON DHRS3 MOV10L1 NID1 UGT2A3 RABGEF1 SLC25A45 ANKRD13D USP54
FAM107B CASC3 ALKBH7 MPND DDX19B ADGRG7 RHOH IL11RA ACYP2 EPS8L3 MRGPRX3 ABCB6 C1GALT1 LOC112577592 ACY1 DPY19L4 AMN CD68 SHFL ZNF608 TXNIP ZNF44 UROC1 TMEM140 PRDX3
FBXO44 FBXO2 CPT2 NIPSNAP1 TCEA2 SOAT2 FAT4 USP32 ATP1B1 UTS2B CCDC50 RMND5A ID1 CPB2 TMEM106B ZNF76 CIC ACTR3 TUBG1 RETREG3 HPX DUSP9 DBI C2orf76 ARSF
ZNF512B TMEM51 SPIDR PDZK1 URGCP SHH DMTN ANKRD65 FBXL18 SCARB1 RPL27 ZNRF1 ZNF799 DDC COX20 TSPAN4 FTCDNL1 TRNP1 TTR SUCLA2 METTL9 UGDH PICALM F10 RABGGTA
TTI2 SDE2 SLC30A1 AXL PHACTR4 HIPK1 ADH6 DCDC1 TXNDC11 SCARA3 ZNF292 PIKFYVE MST1L IL13RA1 CAMK2N1 NBR1 BAZ2B KAT6A ACSL3 WFIKKN1 MED23 GFI1B TTC3 BRMS1L LOC100129484
ALDH3A2 VNN3P INAVA MLLT10 AIFM2 MOB4 HGFAC GIPC2 SH3TC1 NT5C2 RNF125 HGD PDE11A NDE1 MARF1 HINT2 CAMK1 ZNF443 KANSL3 IL40 ZNF341 AQP11 SLC2A4RG MAN2C1 AGXT
C8B CPSF4L OSBP2 PRMT5 ORAI3 MYH7B GSS FTCD EPHA10 HADHB HADHA HTT FBXO17 CYP7A1 MAPKAPK3 CISH KIAA1217 ASH2L SSBP4 BPIFB2 TMEM9 GCHFR EIF4EBP3 C1orf210 NAALAD2
PAK4 MTMR4 MAP3K11 DIXDC1 RAD50 MBD6 G6PC3 RNF149 SOD2 UBA6 DAAM1 IKBKG PCSK1N ETFB SHC2 ATXN2 AFM SLC35D1 NIPAL2 CCAR2 RNASET2 GNAI2 PLEKHM3 PPCDC GSN
LAPTM4A EVA1B FGD4 KIF21A ZNF670 CHGB TIGD1 EIF4E2 SRSF5 SAXO2 EFL1 TMT1B GBE1 RILPL1 CNPPD1 BKGD GOLT1A DYNLT4 PHF8 NUTF2 BTBD19 CRKL CTDSP1 UGT2B4 CALML4
UBFD1 EARS2 PEX3 CSRP1 ADAT2 NFKBIZ HNRNPD SRSF11 LRRC40 FAM227B DTWD1 THNSL1 SLC7A6 REP15 PABPN1 ENO1 SLC22A7 RBP4 HEBP2 ADGRA1 PALM3 HIGD1A CTDSP2 MIA3 METTL21A
TRUB1 TDP2 SLC11A2 ACOT13 SSUH2 MTIF2 SNX7 NME1-NME2 NME1 PHLDB2 MC1R C1QTNF6 ARFGAP2 AIF1 RTL10 GNB1L GAS2L3 EHHADH LSM2 GPR119 CAPG SERPINC1 RPS15 PALM2AKAP2 SCAND1
RBP5 RAB11FIP3 UGT2B7 EPHX1 ISG20 OAT HBP1 ROBO4 BCAR1 RMND1 KLHDC7A HPS4 DCPH1 SLC44A1 PFDN4 PC PTPN4 KDSR VILL PTGR2 POLD4 MATN3 FAAP20 CNKSR3 CENPT
RPH3AL MRPL45 IFT38 URGCP-MRPS24 RWDD1 CPVL PHF3 NCOA3 MSL2 FBXW5 C8G AMOTL2 KIF16B SLC22A3 SAXO1 RRAGA ACOT7 VCPKMT RNF19A AS3MT ARHGAP45 OLFM1 ACO1 ZNF740 GPR35
CSAD KRT18 ZNF600 PGK1 ZNF69 SLC25A5 GCFC2 PERCC1 GP2 KDM3A AMT ABCD3 EAPP CCNB1IP1 DUSP6 ARHGAP24 TOP1MT ARMC5 TMEM256 FAABTP YWHAB SRSF4 SLC25A13 CYP4F11 SGK2
KATNA1 PDLIM2 SVIL PPM1H CMTR2 CHI3L2 BRIP1 LHFPL5 PPARGC1A NR2F1 BARHL1 STK4 H4C12 OPA1 LURAP1L TNFRSF12A ARHGEF16 NODAL SPINK1 SCRN3 PRRT1 PPT2 MRPS31 CIRSR SPAG16
MMADHC RPS7 DIP2C-AS1 C4BPA FAM186A UMPS TP53I3 CHN2 KIF12 SYNCRIP FZD5 AVPI1 BCL9L NCOA7 CCDC88A ARL6IP1 S100A2 MLLT6 SHF TCIM PACSIN2 ADAM17 MTHFR METTL8 DCAF17
CLCN6 HAVCR1 DIAPH1 PPP4R3B SLC7A9 IL27 WSB1 SIRT5 MAF CDK4 DCLRE1B AP4B1 SKIC2 NELFE STX16 SOWAHD LTBR CYTH1 CYB5R4 UBE2Q1 RNF38 IRF5 PNKD CLDN15 ASB9
VOPP1 ENPP7 ACACB RSPH3 TXLNA HECTD1 USPL1 PTGDR2 MAOB HMGB1 ACE2 OPA3 EPB41L5 TRIP4 MRPL40 HIRA ZMYND8 DCP1A A2M SERPINA6 CTDP1 SP5 SOS1 GOLGA1 UPP1
TFDP2 SEC14L5 PTPRG BIRC6 IBTK PSMF1 PRRT1B PCNA OSBPL6 CEP170B MON1A ZDHHC11 LRRC75B ACSM1 HEATR5A NAALADL1 ARHGEF17 ACOT2 MICU1 ZBED4 SSTR5 USP9X SMARCD2 LLGL1 CYP27A1
TTC23L NDUFAF5 ESF1 TRAPPC12 PLK3 NOL11 LDHA HOXA4 MYO7A NOL7 MARCHF7 THRAP3 PDE4D CLIC4 RABL2B G2E3 POFUT3 SF3B6 PPL FAM228B SLC39A7 RXRB PIPOX HNF4G MEP1A
LTV1 ANKRD1 HSD17B2 CUL7 CDKN1A CBX8 HUS1 CCL15 DRG1 DPP4 CDIP1 SOX6 RMDN2 XRN2 IFIT3 CLN8 TNFSF4 PPP6R1 LIMS1 KLF11 SHBG SAT2 PIP4K2B FOXA2 DDX1
MINDY2 CFI MNX1 FDXACB1 CFAP68 TACO1 PNPO NUBP1 HIC2 CPOX MRPS23 GLIS2 LOC388282 PIF1 NR1D1 MAPK13 TMEM14C SCAP CFAP126 HIBCH RIN3 EIF4A1 FAM43B CITED2 PDXP
MTHFD1L TIGD2 RPS3A SLC39A3 ZNRF3 TGIF2 PWP1 COG7 ARHGEF10L UQCRQ MRPL44 GDF9 ECH1 EIF2D ACADM THOC5 PDGFB GSPT1 DR1 ACAT2 ZNF408 ASXL1 ARHGAP1 USP10 TMEM242
